negative regulation of MAPK cascade (GO:0043409)
Rattus norvegicus, miEAA, GO Annotations mature

microRNAs (1):
- rno-miR-21-5p
